iris stroma
Mus musculus, Alliance of Genome Resources curated wild-type expression

Identifier: EMAPA:35451
Parent terms: part of iris
Aspect: anatomical structure

Genes expressed here (3):
- Cxcl12 (C-X-C motif chemokine ligand 12): (TS27, RNA in situ) PMID:23727298
- Gtf2ird1 (general transcription factor II I repeat domain-containing 1): (TS27, knock-in reporter) PMID:17239664
- Myoc (myocilin): (TS28, immunohistochemistry) PMID:14749932
